GO term: positive regulation of endoplasmic reticulum stress-induced intrinsic apoptotic signaling pathway
Species: Canis lupus familiaris
Database: Gene Ontology annotations
Description: Any process that activates or increases the frequency, rate or extent of an endoplasmic reticulum stress-induced intrinsic apoptotic signaling pathway.
Identifier: GO:1902237
Synonyms: positive regulation of apoptosis in response to ER stress; positive regulation of apoptosis triggered by ER stress; positive regulation of endoplasmic reticulum stress-induced apoptosis; positive regulation of ER stress-induced apoptosis; positive regulation of intrinsic apoptotic signaling pathway in response to endoplasmic reticulum stress; positive regulation of intrinsic apoptotic signaling pathway induced by endoplasmic reticulum stress
Parent terms: is a regulation of endoplasmic reticulum stress-induced intrinsic apoptotic signaling pathway; is a positive regulation of response to endoplasmic reticulum stress; is a positive regulation of intrinsic apoptotic signaling pathway
Regulates: positively regulates intrinsic apoptotic signaling pathway in response to endoplasmic reticulum stress
Aspect: biological process
Evidence codes: IBA biological aspect of ancestor; IEA electronic annotation

Genes annotated directly (4):
- DDIT3 (DNA damage inducible transcript 3): involved in, IEA
- NCK1 (NCK adaptor protein 1): involved in, IBA; IEA
- NCK2 (NCK adaptor protein 2): involved in, IBA; IEA
- RNF183 (ring finger protein 183): involved in, IBA; IEA
